Cap-D3 (Chromosome associated protein D3)
Drosophila melanogaster, GTRD 18.06

Method: at least one ChIP-seq meta-cluster of the factor in the promoter, -1000 to +100 bp from the transcription start site

Bound genes (209):
Teh3, Balat, ATPsynF, meep, SerT, snoRNA:CG32479-b, CG10477, CG3014, CG11593, CG13887, CR43727, Tctp, chk, nxf2, CG15563, CG3270, Fbxl7, ND-30, CG32277, CG14566, CG13950, CG12836, CG8301, mir-9376, Snapin,
FoxP, uncNacbeta, Lst8, Nepl20, lncRNA:CR45442, lncRNA:CR43453, hbt, Rap1, alka, CG1631, CG34235, Nup358, sosie, lncRNA:CR43372, Ets65A, Uhg7, ATPsyngamma, CG13921, vib, Oseg2, conv, CG30172, Jon65Aii, Ggamma1, SmydA-3,
lncRNA:CR45641, CG11693, Poxn, CG16953, asRNA:CR46109, CG11149, CG7907, CG30187, Spt20, Fbw5, CG17660, lncRNA:CR45642, ana2, sncRNA:838, lncRNA:CR44537, pros, CG32318, Doa, lncRNA:CR43627, Acp32CD, asRNA:CR45024, Dhc93AB, CG14864, rempA, CG3402,
Fsn, Cad99C, Gpo2, CG34312, CG4291, mus304, rswl, Rab26, asRNA:CR11538, tRNA:Gly-GCC-2-1, jp, tld, CG43183, CG32425, snoRNA:Me28S-A2634c, Spase12, dpr12, CG13063, Mesh1, twz, CtsL1, Tcs5, CG31922, CG15236, Gtpx,
CG46301, Dhx15, CG42784, Irp-1A, HemK2, CG6153, CG42649, mir-4970, Lerp, CG32847, CG17141, Sirt6, CG33233, mir-955, CG5412, lbl, Eno, scramb2, klar, CG33203, TrpRS-m, FBgn0266452, CG7069, lncRNA:CR32160, CG30058,
CG11327, mir-4941, CG42795, PGRP-SC2, CG11698, CG45092, CG5561, CG31457, CG3581, luna, dock, CG4374, DEF8, CG33160, Ets21C, bw, ODA-Dnal1, Sac1, Ucp4B, TwdlL, Rev1, Srp14, Mdh2, snoRNA:Me28S-A2634a, Vha16-5,
snoRNA:Me28S-A2634b, Fife, CG14963, Ak3, CG10185, CG42847, Iris, CG8851, E(spl)m6-BFM, Ras64B, CAP, AP-2alpha, CG8067, lncRNA:CR46046, HINT1, asRNA:CR43468, Spc105R, CG3597, CG31937, TFAM, Dp, HDAC3, ThrRS, drongo, lncRNA:CR45114,
yip7, kraken, CG4619, Arp1, RpS20, Acp63F, lncRNA:CR45966, Ptp99A, CG4853, FBgn0261014, CG45100, asRNA:CR45152, GatA, CG11755, CG13603, CG34193, lncRNA:acal, CG8132, CR40450, lncRNA:CR45672, Strn-Mlck, CycG, Vha100-4, lncRNA:CR44499, lwr,
tRNA:Gly-GCC-1-7, CG34117, Atg14, sncRNA:357, Trf5, Orco, CG1750, CG46308, CG30184
